Gene set: double-strand break repair (GO:0006302)
Species: Saccharomyces cerevisiae
Database: YeastEnrichr library GO Biological Process 2018
Set type: genes annotated to a Gene Ontology biological process

Genes (66):
CDC28 CTF18 DNA2 DNL4 DOA1 ECO1 ESC2 FUN30 HNT3 IRC20 LIF1 MCD1 MCK1 MEC3 MMS22 MMS4 MRE11 NEJ1 NSE1 NUP120 NUP133 NUP145 NUP84 POL2 POL4
PPH3 PRI2 PSO2 RAD1 RAD17 RAD27 RAD5 RAD50 RAD52 RAD59 RAD6 RAD9 REC8 RFA1 RFA2 RFA3 RSC1 RSC2 RSC30 RSC8 RTT107 SAE2 SCC2 SEM1 SFH1
SGS1 SIN3 SIR2 SIR3 SIR4 SMC1 SNF2 SNF5 SRS2 STH1 SUB1 TDP1 TEL1 TPP1 YKU70 YKU80
